ZNF575 (zinc finger protein 575)
Homo sapiens, ChEA3 tissue library, colon

Content: genes co-expressed with the factor in samples of this tissue

Co-expressed genes (300):
ETHE1, RDH5, C6orf136, CKMT1B, COA3, OTOP2, PRR13, HMGCL, TMC4, CBLC, SLC67A1-AS, MOCS1, ENTPD5, ADH1C, DHRS11, AC009014.3, SELENBP1, ACO2, TTC38, AP3S2, TMEM120A, MS4A12, BLOC1S1, CA12, SHD,
SLC51B, CPTP, NGEF, NXPE4, ZFPL1, ISX, CEACAM7, PRSS8, DQX1, GDPD3, PDLIM1, SCAMP2, HSBP1L1, CRYL1, SULT1A2, MESP2, NDUFA10, PHGR1, FCGRT, RABGGTA, PKIB, USP2, SMIM19, IL10RB, CPT2,
INPP5J, B3GNT8, SUCLG1, COXFA4L3, PRR15, MPI, PIP5K1B, RP11-644F5.10, PPFIBP2, OTUD7A, PPCS, MOGAT2, FXYD3, SRI, TRIM3, STAP2, NDUFB10, HOXA3, CLCN2, SEMA6A, EIF4EBP3, TMEM72, USP30, CNPPD1, TMEM98,
ZG16, ACOT8, GPR39, CAPN13, NIPAL1, ZBTB7C, ABHD11, SPMIP4, KLC4, SLC20A2, TMEM171, SQOR, TRAPPC14, PPDPF, RUSC1, NDUFS2, FUT6, CASP6, GPR15LG, SNORC, CWH43, TMIGD1, MMP28, ANO7L1, AIFM3,
TSPAN1, ADTRP, GPR160, BIN3, PRRG2, SPHK2, PRR15L, TRPT1, HSD11B2, FABP1, LPCAT3, TMEM164, ANKS4B, ATP23, TMEM82, ATP6V0D1, PPP1R14D, COX5B, ZDHHC12, ITM2C, FRMD1, PLPP6, CNKSR1, STK16, ATP5MC1,
MGST1, IP6K2, CES2, PTRHD1, CCL15-CCL14, TACO1, C1orf210, RHOU, C11orf86, COQ9, YBX2, NHERF4, AVPI1, SMAP1, SLC23A3, C9orf152, SIRT7, TUSC1, COG1, CEACAM1, RNF5, MPST, ABHD14B, GORASP1, ANO7,
GLOD5, TTLL6, TSTD1, TMEM125, ACADM, GPR35, COX5A, DHRS4L2, DDT, CLRN3, PGCKA1, ATG4D, TMEM220, CCNJL, NHSL1, ALDH2, CHCHD10, CA1, FAM3D, FHIP1B, NUDT16L2P, ATOH1, SERINC2, IL17RE, TCTA,
RBBP8NL, PRSS3, TBC1D10A, CA2, PIGZ, BDH1, MRPL34, POU2AF3, NDUFA1, SGK2, STXBP2, RP11-255H23.2, HNF1B, PLPBP, TST, ZFAND2B, DHRS4, LGALS9, MAP1LC3A, CMBL, PLCD1, DNAJC4, KLF5, LRRC19, FAM86C2P,
UGDH, COX14, VDR, NEU4, SLC67A1, SPIB, MCRIP2, SLC36A1, RP11-807H22.5, NDUFS3, SLC6A9, ASTE1, SSH3, TSPAN7, REEP4, ABRACL, H2AJ, SLC35A4, CHP2, NR3C2, CCDC61, ASL, FAM162A, SLC16A5, DHDDS,
CES3, ARF3, ALAD, CD177, DECR1, SMDT1, SIRAL1, ZNF606, FUT3, NPY5R, DAO, STARD5, MT1E, IQSEC2, MKRN2OS, GLYCTK, PLEKHG6, ZCCHC10, STYK1, ZNRF2, DCAF6, SLC30A10, TPRN, DNAI4, HDHD3,
INAVA, NIT1, MLX, LRRC31, DBNDD2, PRR5L, CYB561D1, WASH3P, NDUFA3, ATP5MK, NR1H3, NAAA, RAB32, FARS2, NDUFA6, ZNF682, SLC25A20, FTH1P11, SH2D6, ASB13, SIRT6, AKR7L, RNASE1, LGALS3, FAM234A,
PLEKHJ1, C8orf82, SLC61A1, PROM1, PCTP, GUCA2A, AL022578.1, TDRD7, MOGAT3, DUSP23, ENTPD8, CIAO3, FBLIM1, PYM1, MTG1, BCAS1, PRKAB1, MAPK3, SCNN1B, PPP1R16A, ARAF, RNF14, BICDL2, DHRS1, LGALS9C
